Set: Conn's syndrome
Species: Homo sapiens
Database: Enrichr library Rare Diseases GeneRIF ARCHS4 Predictions
Set type: genes associated with a disease
Resource: https://www.ncbi.nlm.nih.gov/gene/about-generif

Genes (200):
H6PD, TNS2, ZBTB4, ADCY6, REXO1, STAR, LAMB2, SCARB2, PLEKHM2, TPCN1, AGPAT3, TSPAN9, SLC12A4, TOM1, ARHGAP31, MEGF8, GNB1, CENPB, GNB2, SREBF2, CTNND1, EPAS1, MXD4, APH1A, C4B,
GPR107, MGRN1, DNAJB2, FDX1, PPARD, ANO6, SLC36A1, ERF, RAP1GAP, ATN1, NBL1, GRINA, UMOD, TNS3, LRP10, FCGRT, CYP11B1, ARHGAP35, AQP2, SEC61A1, RAB5C, FOSL2, ZSWIM8, UPF1, CLCN7,
WDTC1, MVP, RAB35, TLN1, CHMP4B, SURF4, PLXNB2, SCAF1, ZER1, GRAMD1B, FBRS, CYS1, ZC3H7B, LAMP1, TMEM37, TBC1D2B, SUPT6H, ZDHHC5, RP11-958N24.1, CTDSP2, NUCB1, ATP1A1, GAA, HDLBP, SELENOP,
SPSB1, GAK, PTPN23, MINK1, PLXND1, COBLL1, SBNO2, ECE1, DNM2, CLPTM1, TESK1, RRBP1, BCL2L2, ARHGEF10L, NUMA1, NAGLU, ATXN7L3, TOM1L2, PNPLA6, TMEM127, PDXK, CYP11A1, RAB5B, CAMTA2, DLST,
SBF1, SLC38A10, MGAT1, FOXO4, TMBIM1, DVL3, POR, CDH16, PIP5K1C, SCARB1, BCAR1, SRC, TFE3, WDR81, MAPKAPK2, MAFK, SLC23A2, CYP17A1, INPPL1, SLC4A2, NEURL1B, PFKFB3, MXRA7, PSAP, CIC,
MADD, KDM5C, SNX9, GNS, RUSF1, SPTBN1, TBC1D9B, ACVR1B, EPHX1, DNAJC5, OGDH, FAM168B, SIRPA, C1orf115, GNA11, SDF4, FURIN, TNS1, NR5A1, SLC39A7, ARHGEF11, TGOLN2, GASK1B, ACADVL, RALGDS,
EGF, PPP1R12C, USF2, OGFR, KHNYN, KIF13B, EPB41L3, SELENON, PRKACA, ATRN, PACSIN2, APP, ABR, RAPGEF1, CD81, PPP1R9B, MOGS, LRP1, CDC42BPB, SLC34A1, C7, ABCD1, TAOK2, DAB2IP, SORBS3,
CAPNS1, NCOR2, TMEM63B, NFE2L1, TIMP2, CLCNKA, IL6ST, ANAPC2, IL13RA1, MYO1D, MPRIP, LYVE1, RAB11FIP5, CTIF, TEF, CYP21A2, BAG6, INF2, SKI, NDST1, TMEM259, MGAT4B, DHCR24, KCNQ1, RHOB
